# PMC3060339-emmm0003-0089-SD1.pdf-9-ENSG00000134954 ETS1

Organism: Homo sapiens
Source: Enrichr library Rummagene transcription factors
Set type: gene sets mined from supplementary tables of open-access papers
Resource: https://rummagene.com/

Genes (20):
- ARHGDIB (Rho GDP dissociation inhibitor beta)
- CHST11 (carbohydrate sulfotransferase 11)
- ETFBKMT (electron transfer flavoprotein subunit beta lysine methyltransferase)
- ETS1 (ETS proto-oncogene 1, transcription factor)
- ETV6 (ETS variant transcription factor 6)
- IKZF4 (IKAROS family zinc finger 4)
- KDM2B (lysine demethylase 2B)
- LCP1 (lymphocyte cytosolic protein 1)
- PCED1B (PC-esterase domain containing 1B)
- PDE6H (phosphodiesterase 6H)
- POMP (proteasome maturation protein)
- RARG (retinoic acid receptor gamma)
- SH2B3 (SH2B adaptor protein 3)
- SP1 (Sp1 transcription factor)
- SP7 (Sp7 transcription factor)
- STK24 (serine/threonine kinase 24)
- USP12 (ubiquitin specific peptidase 12)
- VDR (vitamin D receptor)
- ZC3H10 (zinc finger CCCH-type containing 10)
- ZNF740 (zinc finger protein 740)

Study: PMC3060339
